Gene list: cell projection assembly
Species: Homo sapiens
Database: Harmonizome dataset GO Biological Process Annotations 2025
Description: Formation of a prolongation or process extending from a cell, e.g. a flagellum or axon. (Gene Ontology, GO_0030031)
Link: http://amigo.geneontology.org/amigo/term/GO:0030031
Set type: biological process
Association: gene-biological process associations from curated gene annotations
Measurement: association by literature curation

Genes (14):
CYFIP2, GSN, MTSS2, NCAPG, NCKAP1, NCKAP1L, NCOA3, NEFH, PARVB, PARVG, PDGFA, QRICH2, RNASE1, SCIN
